microRNA family: miR-194-5p (seed GUAACAG)
Species: Homo sapiens
Database: TargetScanHuman 8.0
Description: Members: hsa-miR-194-5p UGUAACAGCAACUCCAUGUGGA
Method: default predictions from seed matches in 3' UTRs; a lower score predicts stronger repression

Cumulative weighted context++ score -0.4 or lower (27):
- SLC10A7 (solute carrier family 10 member 7)
- GYG1 (glycogenin 1)
- TMED5 (transmembrane p24 trafficking protein 5)
- RHEB (Ras homolog, mTORC1 binding)
- TEFM (transcription elongation factor, mitochondrial)
- CFL2 (cofilin 2)
- RAB38 (RAB38, member RAS oncogene family)
- SUMO2 (small ubiquitin like modifier 2)
- DCUN1D4 (defective in cullin neddylation 1 domain containing 4)
- PCBD1 (pterin-4 alpha-carbinolamine dehydratase 1)
- MID1IP1 (MID1 interacting protein 1)
- ATP6V1F (ATPase H+ transporting V1 subunit F)
- ATP6V1H (ATPase H+ transporting V1 subunit H)
- LCMT2 (leucine carboxyl methyltransferase 2)
- BTF3L4 (basic transcription factor 3 like 4)
- PAIP2 (poly(A) binding protein interacting protein 2)
- PRKAR1A (protein kinase cAMP-dependent type I regulatory subunit alpha)
- NWD2 (NACHT and WD repeat domain containing 2)
- NUDC (nuclear distribution C, dynein complex regulator)
- ELOVL3 (ELOVL fatty acid elongase 3)
- TSPAN7 (tetraspanin 7)
- MINDY2 (MINDY lysine 48 deubiquitinase 2)
- KHDRBS2 (KH RNA binding domain containing, signal transduction associated 2)
- CHD6 (chromodomain helicase DNA binding protein 6)
- BNIP2 (BCL2 interacting protein 2)
- EPC2 (enhancer of polycomb 2)
- H2BC5 (H2B clustered histone 5)

Score from -0.4 to -0.2 (120):
- GMEB2 (glucocorticoid modulatory element binding protein 2)
- ITPKB (inositol-trisphosphate 3-kinase B)
- TJAP1 (tight junction associated protein 1)
- SOX5 (SRY-box transcription factor 5)
- AL626787.1
- CSNK1D (casein kinase 1 delta)
- RP11-407N17.3
- SNX1 (sorting nexin 1)
- RAP2B (RAP2B, member of RAS oncogene family)
- HS3ST2 (heparan sulfate-glucosamine 3-sulfotransferase 2)
- KMT5A (lysine methyltransferase 5A)
- SAMTOR (S-adenosylmethionine sensor upstream of mTORC1)
- FNBP1 (formin binding protein 1)
- SLC1A3 (solute carrier family 1 member 3)
- ERGIC2 (ERGIC and golgi 2)
- SRI (sorcin)
- DCUN1D5 (defective in cullin neddylation 1 domain containing 5)
- NKX6-1 (NK6 homeobox 1)
- DAB1 (DAB adaptor protein 1)
- FLJ20373
- SATB1 (SATB homeobox 1)
- PDHB (pyruvate dehydrogenase E1 subunit beta)
- DYRK1A (dual specificity tyrosine phosphorylation regulated kinase 1A)
- HNF1B (HNF1 homeobox B)
- GOT2 (glutamic-oxaloacetic transaminase 2)
- SNAP91 (synaptosome associated protein 91)
- SLTM (SAFB like transcription modulator)
- HOOK3 (hook microtubule tethering protein 3)
- THBS1 (thrombospondin 1)
- RAB6B (RAB6B, member RAS oncogene family)
- EFNB2 (ephrin B2)
- KCND2 (potassium voltage-gated channel subfamily D member 2)
- RAB13 (RAB13, member RAS oncogene family)
- RSBN1L (round spermatid basic protein 1 like)
- HBEGF (heparin binding EGF like growth factor)
- REV3L (REV3 like, DNA directed polymerase zeta catalytic subunit)
- TEAD1 (TEA domain transcription factor 1)
- OPCML (opioid binding protein/cell adhesion molecule like)
- TRAF6 (TNF receptor associated factor 6)
- NDUFB9 (NADH:ubiquinone oxidoreductase subunit B9)
- FBXL4 (F-box and leucine rich repeat protein 4)
- MITF (melanocyte inducing transcription factor)
- NUCKS1 (nuclear casein kinase and cyclin dependent kinase substrate 1)
- BRMS1L (BRMS1 like transcriptional repressor)
- CASK (calcium/calmodulin dependent serine protein kinase)
- DR1 (down-regulator of transcription 1)
- FKBP6 (FKBP prolyl isomerase family member 6 (inactive))
- FBXW7 (F-box and WD repeat domain containing 7)
- GNA13 (G protein subunit alpha 13)
- NR2F2 (nuclear receptor subfamily 2 group F member 2)
- UBE2D3 (ubiquitin conjugating enzyme E2 D3)
- TMEM65 (transmembrane protein 65)
- KITLG (KIT ligand)
- PPAT (phosphoribosyl pyrophosphate amidotransferase)
- DUSP9 (dual specificity phosphatase 9)
- KLF7 (KLF transcription factor 7)
- TMED2 (transmembrane p24 trafficking protein 2)
- SCAMP1 (secretory carrier membrane protein 1)
- ITGB6 (integrin subunit beta 6)
- TMEM87A (transmembrane protein 87A)
- PPFIBP1 (PPFIB scaffold protein 1)
- CTDSPL2 (CTD small phosphatase like 2)
- ENOX1 (ecto-NOX disulfide-thiol exchanger 1)
- PPTC7 (protein phosphatase targeting COQ7)
- BAG4 (BAG cochaperone 4)
- FMR1 (fragile X messenger ribonucleoprotein 1)
- AC140061.12
- ARID2 (AT-rich interaction domain 2)
- ACBD3 (acyl-CoA binding domain containing 3)
- PRSS53 (serine protease 53)
- DEPDC1B (DEP domain containing 1B)
- BTBD7 (BTB domain containing 7)
- SOCS2 (suppressor of cytokine signaling 2)
- BCKDHA (branched chain keto acid dehydrogenase E1 subunit alpha)
- DCBLD2 (discoidin, CUB and LCCL domain containing 2)
- SS18 (SS18 subunit of BAF chromatin remodeling complex)
- SEPHS1 (selenophosphate synthetase 1)
- ZNF202 (zinc finger protein 202)
- RBX1 (ring-box 1)
- ARF4 (ARF GTPase 4)
- PTPN12 (protein tyrosine phosphatase non-receptor type 12)
- SLK (STE20 like kinase)
- MIA2 (MIA SH3 domain ER export factor 2)
- SET (SET nuclear proto-oncogene)
- MOSMO (modulator of smoothened)
- SLC30A8 (solute carrier family 30 member 8)
- NAA50 (N-alpha-acetyltransferase 50, NatE catalytic subunit)
- C21orf91 (chromosome 21 open reading frame 91)
- NUCLEOLIN (nucleolin multifunctional protein)
- ARK2N (arkadia (RNF111) N-terminal like PKA signaling regulator 2N)
- SALL1 (spalt like transcription factor 1)
- FAM76A (family with sequence similarity 76 member A)
- CTC-435M10.3
- SLC40A1 (solute carrier family 40 member 1)
- ACVR1 (activin A receptor type 1)
- GMFB (glia maturation factor beta)
- UBE2W (ubiquitin conjugating enzyme E2 W)
- SGCE (sarcoglycan epsilon)
- LIMK2 (LIM domain kinase 2)
- FOXA1 (forkhead box A1)
- LCOR (ligand dependent nuclear receptor corepressor)
- ARHGAP21 (Rho GTPase activating protein 21)
- TRAPPC8 (trafficking protein particle complex subunit 8)
- LIN52 (lin-52 DREAM MuvB core complex component)
- PAN3 (poly(A) specific ribonuclease subunit PAN3)
- PFN2 (profilin 2)
- SH3BGRL2 (SH3 domain binding glutamate rich protein like 2)
- CA5B (carbonic anhydrase 5B)
- IL6ST (interleukin 6 cytokine family signal transducer)
- TRAPPC6B (trafficking protein particle complex subunit 6B)
- TMEM260 (transmembrane protein 260)
- RAB3B (RAB3B, member RAS oncogene family)
- MAPK1 (mitogen-activated protein kinase 1)
- NUDT4 (nudix hydrolase 4)
- TCF7L2 (transcription factor 7 like 2)
- DACH1 (dachshund family transcription factor 1)
- TMEM43 (transmembrane protein 43)
- SPCS2 (signal peptidase complex subunit 2)
- RNF11 (ring finger protein 11)
- LHX6 (LIM homeobox 6)

Score weaker than -0.2, or not scored (326):
ID4, QTMAN, PIP4K2B, SRM, ZC3H12C, RYBP, ARHGAP5, RARA, TTC7B, ZFAND5, ZFHX3, SLC44A1, SIK2, LHX1, CEP15, RUNX3, FYTTD1, LRRC4C, PMEPA1, RAD51L3-RFFL, OTULIN, STMN1, OTP, LIF, CTDSPL,
CNTNAP2, MAP7D3, SLC12A6, TBC1D30, DSTYK, SLC8A1, GRHL3, TMEM200C, TRHDE, HNRNPA0, AP3D1, SYTL3, PHLDA1, PTPRD, SOCS5, HIF1A, ELMOD1, STAT1, MSI2, MIDEAS, KMT2A, SACK1F, TTF2, MYO5A, KDM2B,
ELF2, GDF6, ZBTB10, TMED7, PITPNM2, MPPED1, ERBB4, FZD4, STAT5B, RP1-170O19.20, VPS13B, ONECUT2, MEX3A, GSPT1, APPBP2, MCTS1, WEE1, CHD9, CENPP, CHD4, PTRH2, HHIP, UBN2, HOMEZ, ENAH,
CEP57, GRHL2, QKI, SHC3, IGF1R, MAP3K2, PPP2R2C, IFT122, NAA15, MYO9A, SETD5, FAM167A, PPARGC1A, PRDM16, TRIM44, SDAD1, MCM10, PHF21A, PDE4D, PSME3, ANKFY1, JMJD1C, FAM133B, CDC37L1, PAX2,
CEP170, ADAM22, STX16, CCR10, SLC71A1, CELSR1, CBX5, GBX2, LPIN2, C15orf61, DUSP10, MFAP2, VAPA, NACC2, ACHE, GLUD2, ADGRL2, CLASP1, NRP1, PAPOLG, RPRD1B, DUSP1, CDK12, C1orf21, SMURF1,
PHKA1, GRIN2A, DONSON, HMX3, CDH2, LUC7L3, KRR1, GIGYF1, CLLU1, FOXD3, EYA4, SALL4, PGM2L1, FXR1, RFFL, NOP9, ROCK2, EDIL3, TMEM26, CCDC85C, RBBP4, SHH, ZBTB20, DGKH, EXOC5,
GPC4, LSAMP, FAM133A, YAP1, ARHGAP12, PLXNC1, TFRC, ACVR2B, NDRG3, RSBN1, PLD5, PDGFA, PAX5, KCNJ13, ATAD2B, MAGT1, TMED9, BIRC6, UBR5, TRAF3IP2, ZEB1, SDC4, TMEM263, CLCN5, GIPC1,
DMD, UBA2, GNG2, SYVN1, CAMK2G, NSL1, SRGAP1, ZBTB7A, ZIC1, KCNJ11, SPPL3, MEF2C, RAP1B, NRIP1, GJB1, SOX11, BCLAF1, PELI1, CERT1, KDM5B, SUFU, KMT2C, HSPA4L, PTCHD3, ZCCHC2,
MIB1, MGAT4A, CHCHD1, HMG20A, SLC30A1, COLCA1, DNMT3A, PPP3R1, FLRT2, NCBP3, ZNF652, ZFHX4, KIAA0087, SEPTIN11, AFF3, TAF4, BHLHE41, ABRAXAS1, DAAM1, LIN28B, NXPH1, TTLL7, DENND5B, PTGIS, SLC30A10,
SIX5, SOBP, SEMA6A, GFI1, DCAF7, FAM110B, ITSN1, NETO1, FHIP2A, TXNDC5, FZD5, ZFYVE9, TMED8, SLC7A11, LIN7A, ZNF532, FERMT2, SRRD, RALGPS1, NECTIN4, TLN2, TRPS1, NSUN3, PLCXD3, SLC7A5,
CHD1, FOXF1, AFF1, E2F3, MATR3, GLIS3, WDR37, EIF4E3, PAK2, RFX3, SP3, PSMC6, SOX17, NSD1, MEIS2, LIMCH1, TSC22D2, MIA3, KCMF1, UNC13B, NFAT5, GPR183, TLL1, EVX2, RALGAPB,
TBPL1, TAOK1, ABHD14B, MBNL2, UBE2K, ASAP1, AKT2, TRIM23, ITGA9, KPNA1, MYRIP, PAFAH1B1, TRIP12, GPBP1, FBRS, ARHGAP24, KDM7A, SOX6, TNPO1, CUL4B, MAP2, GPR63, RAB11FIP3, UBE2V2, SNX29,
OTUD4, CEP350, CHD8, RELCH, ARID4A, CADM1, FOXP2, ZNF395, MYRF, WAPL, CNKSR3, SMURF2, ZNF516, ELL, SNX22, TGIF1, CSNK2A1, EPHA5, CRK, DHX15, MAP3K3, KDM5A, KLHDC7A, NR6A1, SAMD4A,
EIF4G2
